GO term: trophoblast cell migration
Species: Rattus norvegicus
Database: Gene Ontology annotations
Description: Trophoblast cell migration that is accomplished by extension and retraction of a pseudopodium. Trophoblast cells line the outside of the blastocyst.
Identifier: GO:0061450
Parent terms: is a ameboidal-type cell migration; part of embryo implantation
Aspect: biological process
Evidence codes: IEA electronic annotation; ISO sequence orthology

Genes annotated directly (5):
- Itgb4 (integrin subunit beta 4): acts upstream of or within, ISO
- Smad3 (SMAD family member 3): involved in, IEA; ISO
- Mmp2 (matrix metallopeptidase 2): involved in, IEA; ISO
- Smad2 (SMAD family member 2): involved in, ISO
- Tgfbr1 (transforming growth factor, beta receptor 1): involved in, ISO
